Sox9
Mus musculus, miEAA, TransmiR Transcription factors precursor

microRNAs (185):
mmu-let-7a-2, mmu-let-7b, mmu-let-7c-2, mmu-mir-100, mmu-mir-101b, mmu-mir-101c, mmu-mir-106b, mmu-mir-107, mmu-mir-1192, mmu-mir-1198, mmu-mir-12185, mmu-mir-12191, mmu-mir-12193, mmu-mir-12196, mmu-mir-12197, mmu-mir-12203, mmu-mir-12205, mmu-mir-125b-1, mmu-mir-1271, mmu-mir-128-1, mmu-mir-129-1, mmu-mir-1291, mmu-mir-1306, mmu-mir-135b, mmu-mir-148b,
mmu-mir-1843a, mmu-mir-1893, mmu-mir-1894, mmu-mir-1898, mmu-mir-1929, mmu-mir-1938, mmu-mir-1945, mmu-mir-1956, mmu-mir-1958, mmu-mir-1970b, mmu-mir-199a-1, mmu-mir-199b, mmu-mir-202, mmu-mir-203, mmu-mir-210, mmu-mir-21a, mmu-mir-21c, mmu-mir-22, mmu-mir-25, mmu-mir-301a, mmu-mir-3057, mmu-mir-3064, mmu-mir-3069, mmu-mir-3075, mmu-mir-3077,
mmu-mir-3083b, mmu-mir-3084-1, mmu-mir-3091, mmu-mir-3092, mmu-mir-3097, mmu-mir-3101, mmu-mir-3109, mmu-mir-3154, mmu-mir-335, mmu-mir-337, mmu-mir-339, mmu-mir-343, mmu-mir-3473d, mmu-mir-3473g, mmu-mir-3572, mmu-mir-3618, mmu-mir-423, mmu-mir-455, mmu-mir-491, mmu-mir-5100, mmu-mir-5103, mmu-mir-5104b, mmu-mir-5113, mmu-mir-5121, mmu-mir-5122,
mmu-mir-5124a, mmu-mir-5133, mmu-mir-5134, mmu-mir-540, mmu-mir-5617, mmu-mir-5620, mmu-mir-5621, mmu-mir-5623, mmu-mir-5627, mmu-mir-6236, mmu-mir-6353, mmu-mir-6359, mmu-mir-6371, mmu-mir-6387, mmu-mir-6391, mmu-mir-6402, mmu-mir-6403, mmu-mir-6418, mmu-mir-6541, mmu-mir-6546, mmu-mir-664, mmu-mir-665, mmu-mir-677, mmu-mir-688, mmu-mir-6896,
mmu-mir-6898, mmu-mir-6900, mmu-mir-6905, mmu-mir-6907, mmu-mir-6910, mmu-mir-6913, mmu-mir-6931, mmu-mir-6943, mmu-mir-695, mmu-mir-6958, mmu-mir-6963, mmu-mir-6965, mmu-mir-6966, mmu-mir-6967-1, mmu-mir-6967-2, mmu-mir-697, mmu-mir-6979, mmu-mir-6984, mmu-mir-6987, mmu-mir-6988, mmu-mir-6992, mmu-mir-6998, mmu-mir-7000, mmu-mir-7001, mmu-mir-7008,
mmu-mir-7009, mmu-mir-7015, mmu-mir-7017, mmu-mir-7018, mmu-mir-7019, mmu-mir-702, mmu-mir-7020, mmu-mir-7024, mmu-mir-7026, mmu-mir-7036b, mmu-mir-7037, mmu-mir-7038, mmu-mir-7041, mmu-mir-7048, mmu-mir-7050, mmu-mir-7052, mmu-mir-7057, mmu-mir-7061, mmu-mir-7067, mmu-mir-7068, mmu-mir-707, mmu-mir-7073, mmu-mir-7074, mmu-mir-7081, mmu-mir-7082,
mmu-mir-7085, mmu-mir-7087, mmu-mir-709, mmu-mir-7090, mmu-mir-711, mmu-mir-7116, mmu-mir-7119, mmu-mir-719, mmu-mir-7219, mmu-mir-7227, mmu-mir-7237, mmu-mir-761, mmu-mir-7648, mmu-mir-7651, mmu-mir-7652, mmu-mir-7653, mmu-mir-7662, mmu-mir-7665, mmu-mir-7668, mmu-mir-7670, mmu-mir-7672, mmu-mir-7674, mmu-mir-7675, mmu-mir-7682, mmu-mir-7687,
mmu-mir-7688, mmu-mir-7a-1, mmu-mir-8092, mmu-mir-8093, mmu-mir-8095, mmu-mir-8098, mmu-mir-8102, mmu-mir-8108, mmu-mir-8115, mmu-mir-93
